Organism: Caenorhabditis elegans
Source: WormEnrichr library GO Biological Process GeneRIF Predicted zscore
Set type: genes predicted for the term from their co-expression with genes already linked to it

Genes (200):
kdin-1 rpn-5 npp-9 vps-35 pup-2 cdc-48.1 cul-3 ZK688.5 spn-4 cct-7 sqv-7 C50E3.5 gla-3 tcc-1 ptc-1 sel-11 clh-5 efr-3 egg-3 sgt-1 puf-5 dab-1 pas-4 pdhk-2 Y41D4B.4
F26F2.7 ima-2 fars-1 C27D9.1 W05F2.3 rml-1 rabx-5 sahd-1 Y49G5B.1 puf-6 cpn-1 T07E3.3 R07B7.2 gpdh-3 suco-1 sms-1 ufd-3 ctns-1 gras-1 slfl-5 R05H10.3 elli-1 farl-11 imph-1 cct-6
dpf-5 cct-8 dlat-1 M01F1.4 W08F4.3 ZK632.4 C01F1.6 mtm-6 cyld-1 gldi-5 uba-1 acs-4 lotr-1 gdh-1 mip-1 ran-3 vha-7 sqv-5 rpt-1 plk-3 hrde-1 pgap-1 xnd-1 R10H10.7 zipt-7.1
tars-1 pas-1 vacl-14 hsp-6 gld-1 mspn-1 enol-1 mina-1 usp-4 ilcr-2 C32F10.8 rde-12 ikke-1 lst-4 cdc-7 F55A11.7 oma-2 wago-1 hxk-1 slmp-1 gtbp-1 ric-7 gsy-1 obr-4 acly-2
sqv-1 mccc-1 fask-1 F44E7.4 T09F3.2 npp-14 srdf-3 dagl-2 deps-1 upp-1 acl-8 chin-1 gmps-1 C17H12.2 ubxn-3 puf-3 ubxn-6 bath-40 bath-44 snx-3 zwl-1 cpb-3 ola-1 rad-54.L gldi-2
acs-19 C30F12.2 odr-8 gld-4 erfa-3 cct-2 algn-9 him-3 eif-2A ppm-1.A Y56A3A.16 nte-1 dlst-1 cept-2 mex-5 ZK1320.9 K07H8.2 bre-3 usip-1 zyg-11 vpr-1 hsp-1 prel-3 catp-6 oops-1
qns-1 cgh-1 ipla-1 inpp-4B lin-41 puf-11 mre-11 nmrk-1 Y41E3.7 F59A3.12 T05H10.1 chc-1 pas-7 ptpn-22 acs-13 cey-3 hmgr-1 Y59A8B.21 abi-1 sart-3 mex-6 daz-1 pitr-1 hum-1 rskn-1
T04A8.7 hrpk-1 kars-1 pygl-1 slc-30A9 pipp-4P cbd-1 F45F2.10 rpn-1 T21B10.3 app-1 xrep-4 hpo-40 ZK1236.1 cey-2 marc-6 arp-1 T19B4.5 mars-1 hrdl-1 letm-1 scav-2 wago-4 R04D3.3 algn-8

Set: mitochondrial fission (GO:0000266)
